Organism: Danio rerio
Source: Alliance of Genome Resources disease annotations
Evidence codes: IEA electronic annotation

Associated genes (6):
- apcs (amyloid P component, serum): marker via orthology, IEA based on CRP (Hsa)
- crp3 (C-reactive protein 3): marker via orthology, IEA based on CRP (Hsa)
- crp4 (C-reactive protein 4): marker via orthology, IEA based on CRP (Hsa)
- crp5 (c-reactive protein, pentraxin-related 5): marker via orthology, IEA based on CRP (Hsa)
- crp6 (C-reactive protein 6): marker via orthology, IEA based on CRP (Hsa)
- crp7 (C-reactive protein 7): marker via orthology, IEA based on CRP (Hsa)

Disease: vestibular neuronitis
A inner ear infectious disease caused by a viral infection which involves inflammation of the vestibular nerve. It usually results as a complication of an upper respiratory infection. This causes sudden and severe vertigo, nausea and vomiting. Auditory symptoms are usually absent.
Identifier: DOID:12683
Synonyms: Acute Peripheral Vestibulopathies; Acute Peripheral Vestibulopathy; Acute Vestibular Neuritis; Epidemic Neurolabyrinthitides; Epidemic Neurolabyrinthitis; Episodic Recurrent Vertigo
Parent terms: is a vestibulocochlear nerve disease; is a viral infectious disease
